isolated glycolic aciduria
Drosophila melanogaster, Alliance of Genome Resources disease annotations

A carbohydrate metabolic disorder that is characterized by markedly elevated urinary and plasma glycolate without further metabolic disease consequences and that has material basis in homozygous mutation in the HAO1 gene on chromosome 20p12.

Identifier: DOID:0081464
Parent terms: is a carbohydrate metabolic disorder
Evidence codes: IEA electronic annotation

Associated genes (1):
- Hao (Hydroxyacid oxidase): implicated via orthology, IEA based on HAO1 (Hsa)
